GO term: snRNA pseudouridine synthesis
Species: Candida tropicalis MYA-3404
Database: Gene Ontology annotations
Description: The intramolecular conversion of uridine to pseudouridine in an snRNA molecule.
Identifier: GO:0031120
Parent terms: is a pseudouridine synthesis; is a snRNA modification
Aspect: biological process
Evidence codes: IEA electronic annotation

Genes annotated directly (2):
- CTRG_00375 (RNA-binding snoRNP assembly protein): acts upstream of or within, IEA
- GAR1 (H/ACA snoRNP pseudouridylase subunit): acts upstream of or within, IEA
